# GOBP_WATER_TRANSPORT

Organism: Mus musculus
Source: MSigDB 2026.2.Mm, GO biological process

water transport

Members (28):
- Aqp1 (aquaporin 1)
- Aqp11 (aquaporin 11)
- Aqp12 (aquaporin 12)
- Aqp2 (aquaporin 2)
- Aqp3 (aquaporin 3)
- Aqp4 (aquaporin 4)
- Aqp5 (aquaporin 5)
- Aqp6 (aquaporin 6)
- Aqp7 (aquaporin 7)
- Aqp8 (aquaporin 8)
- Aqp9 (aquaporin 9)
- Avp (arginine vasopressin)
- Avpr2 (arginine vasopressin receptor 2)
- Cftr (CF transmembrane conductance regulator)
- Ctns (cystinosis, nephropathic)
- Has2 (hyaluronan synthase 2)
- Hyal2 (hyaluronoglucosaminidase 2)
- Inpp5k (inositol polyphosphate 5-phosphatase K)
- Large1 (LARGE xylosyl- and glucuronyltransferase 1)
- Mip (major intrinsic protein of lens fiber)
- Mllt6 (myeloid/lymphoid or mixed-lineage leukemia; translocated to, 6)
- Mylk2 (myosin, light polypeptide kinase 2, skeletal muscle)
- Pkp1 (plakophilin 1)
- Sctr (secretin receptor)
- Slc14a1 (solute carrier family 14 (urea transporter), member 1)
- Slc4a11 (solute carrier family 4, sodium bicarbonate transporter-like, member 11)
- Slc5a1 (solute carrier family 5 (sodium/glucose cotransporter), member 1)
- Upk3a (uroplakin 3A)

Exact source: GO:0006833
